Organism: Mus musculus
Source: Alliance of Genome Resources disease annotations
Evidence codes: IEA electronic annotation

Associated genes (1):
- Pip5k1c (phosphatidylinositol-4-phosphate 5-kinase, type 1 gamma): implicated via orthology, IEA based on PIP5K1C (Hsa)

Disease: neurodevelopmental disorder with intellectual, visual, and language impairment
An autosomal dominant intellectual developmental disorder that is characterized by these cardinal features as well as motor delay, seizures, microcephaly, and dysmorphic features and that has material basis in heterozygous mutation in the PIP5K1C gene on chromosome 19p13.
Identifier: DOID:0081466
Parent terms: is a autosomal dominant intellectual developmental disorder
